# NADP binding

Organism: Caenorhabditis elegans
Source: Gene Ontology annotations
Aspect: molecular function
Evidence codes: IBA biological aspect of ancestor; IEA electronic annotation

Binding to nicotinamide-adenine dinucleotide phosphate, a coenzyme involved in many redox and biosynthetic reactions; binding may be to either the oxidized form, NADP+, or the reduced form, NADPH.

Genes annotated directly (4):
- dpyd-1 (Dihydropyrimidine dehydrogenase): enables, IBA
- T25B9.9 (6-phosphogluconate dehydrogenase, decarboxylating): enables, IEA; IBA
- dhfr-1 (Putative dihydrofolate reductase): enables, IEA; IBA
- nnt-1 (NAD(P) transhydrogenase, mitochondrial): enables, IBA

Genes annotated directly: enables, IEA (17):
- B0250.5 (putative 3-hydroxyisobutyrate dehydrogenase, mitochondrial)
- C01H6.4 (Flavin-containing monooxygenase)
- C46H11.2 (Flavin-containing monooxygenase)
- emb-8 (NADPH--cytochrome P450 reductase)
- F17C8.9 (Aspartate dehydrogenase domain-containing protein)
- fmo-1 (Flavin-containing monooxygenase)
- fmo-2 (Flavin-containing monooxygenase)
- fmo-3 (Flavin-containing monooxygenase)
- fmo-4 (Flavin-containing monooxygenase)
- fmo-5 (Flavin-containing monooxygenase)
- fre-1 (NADPH-dependent diflavin oxidoreductase 1)
- gpd-1 (Glyceraldehyde-3-phosphate dehydrogenase 1)
- gpd-2 (Glyceraldehyde-3-phosphate dehydrogenase 2)
- gpd-3 (Glyceraldehyde-3-phosphate dehydrogenase 3)
- gpd-4 (Glyceraldehyde-3-phosphate dehydrogenase 4)
- gspd-1 (Glucose-6-phosphate 1-dehydrogenase)
- gsr-1 (Glutathione reductase, mitochondrial)

Further genes annotated to more specific terms (2):
F39B2.3 qdpr-1

Identifier: GO:0050661
Synonyms: nicotinamide adenine dinucleotide phosphate binding
Parent terms: is a adenyl nucleotide binding
Child terms with annotated genes: NADPH binding (2)
